# postsynaptic density protein 95 clustering (GO:0097119)

Organism: Mus musculus
Source: miEAA, GO Annotations indirect mature

microRNAs (17):
mmu-miR-1192, mmu-miR-129-5p, mmu-miR-136-5p, mmu-miR-200c-3p, mmu-miR-297a-5p, mmu-miR-297b-5p, mmu-miR-297c-5p, mmu-miR-30e-5p, mmu-miR-324-3p, mmu-miR-340-5p, mmu-miR-3572-3p, mmu-miR-466l-3p, mmu-miR-495-3p, mmu-miR-592-5p, mmu-miR-669n, mmu-miR-758-3p, mmu-miR-7b-5p
